# histone H3K36 dimethyltransferase activity (GO:0140954)

Organism: Homo sapiens
Source: miEAA, GO Annotations indirect mature

microRNAs (2):
hsa-miR-218-5p, hsa-miR-124-3p
